regulation of protein ubiquitination
Aspergillus nidulans FGSC A4, Gene Ontology annotations

Any process that modulates the frequency, rate or extent of the addition of ubiquitin groups to a protein.

Identifier: GO:0031396
Parent terms: is a regulation of protein modification by small protein conjugation or removal
Regulates: regulates protein ubiquitination
Child terms with annotated genes: positive regulation of protein ubiquitination (1)
Aspect: biological process
Evidence codes: IGI genetic interaction

Genes annotated directly (2):
- apyA: involved in, IGI PMID:15255903
- creD: involved in, IGI PMID:15255903

Further genes annotated to more specific terms (1):
ANIA_05668
